Phenotype: tapered cell
Species: Schizosaccharomyces pombe
Database: PomBase single-locus phenotype annotations
Description: A cell morphology phenotype in which the cell tapers at one end to a diameter smaller than the other. The cell diameter at the narrow end is smaller than that of a wild-type cell.
Identifier: FYPO:0000014
Synonyms: bottle-shaped cell; cell morphology, bottle/skittle; skittle-shaped cell
Parent terms: is a abnormal cell shape
Child terms with annotated genes: tapered vegetative cell (145)

Genes whose perturbation gives this phenotype (1):
- tip1 (CLIP170 family protein Tip1): tip1+ (wild_type, Overexpression, microscopy) PMID:11007487

Further genes annotated to more specific terms (145):
- aco2 (aconitase/ribosomal domain-containing protein)
- bot1 (mitochondrial ribosomal protein subunit S45)
- ceo2 (inorganic diphosphatase)
- coq10 (ubiquinone-binding protein Coq10)
- crd1 (cardiolipin synthase/ hydrolase fusion protein Crd1;mitochondrial hydrolase, N-terminal portion of Crd1 fusion protein)
- cym1 (metalloendopeptidase)
- dar2 (aspartate--tRNA (Asp) ligase)
- dia4 (serine--tRNA (Ser) ligase)
- erv1 (sulfhydryl oxidase)
- fol3 (folylpolyglutamate synthase)
- fxn1 (frataxin)
- ggc1 (guanine nucleotide transporter)
- grx4 (CIA machinery monothiol glutaredoxin Grx4)
- gta1 (glutamyl-tRNA amidotransferase alpha subunit)
- gta2 (glutamyl-tRNA amidotransferase beta subunit Gta2)
- gta3 (protein Gta3)
- hsp78 (protein Hsp78)
- img1 (mitochondrial 54S ribosomal protein bL19m)
- isa1 (Fe-sulfur protein Isa1)
- isd11 (Fe-sulfur cluster assembly protein Isd11)
- ism1 (isoleucine--tRNA (Ile) ligase)
- jac1 (DNAJ domain-containing protein Jac1)
- lyr2 (mitochondrial LYR family protein Lyr2)
- lyr3 (LYR family protein)
- mam33 (Mam33 family protein)
- mdj1 (DNAJ domain-containing protein Mdj1)
- mdm35 (protein Mdm35)
- mef1 (mitochondrial translation elongation factor G)
- mgm101 (DNA repair protein)
- mhr1 (mitochondrial 54S ribosomal protein mL67)
- mia40 (disulfide relay system thiol oxidase subunit Mia40)
- mim1 (MIM complex subunit Mim1)
- mrm202 (2' O-ribose methyltransferase Mrm2-like protein)
- mrp10 (mitochondrial 37S ribosomal protein mS37)
- mrp11 (mitochondrial 54S ribosomal protein uL10m)
- mrp17 (mitochondrial 37S ribosomal protein bS6m)
- mrp2 (mitochondrial 37S ribosomal protein uS14m)
- mrp20 (mitochondrial 54S ribosomal protein uL23m)
- mrp21 (mitochondrial 37S ribosomal protein bS21m)
- mrp4 (mitochondrial 37S ribosomal protein uS2m)
- mrp5 (mitochondrial 37S ribosomal protein uS5m)
- mrp51 (mitochondrial 37S ribosomal protein bS1m)
- mrp7 (mitochondrial 54S ribosomal protein bL27m)
- mrpl1 (mitochondrial 54S ribosomal protein uL1m)
- mrpl10 (mitochondrial 54S ribosomal protein uL15m)
- mrpl12 (mitochondrial 54S ribosomal protein bL12m)
- mrpl15 (mitochondrial 54S ribosomal protein mL57)
- mrpl16 (mitochondrial 54S ribosomal protein uL16m)
- mrpl17 (mitochondrial 54S ribosomal protein mL46)
- mrpl19 (mitochondrial 54S ribosomal protein uL11m)
- mrpl20 (mitochondrial 54S ribosomal protein mL58)
- mrpl22 (mitochondrial 54S ribosomal protein uL22m)
- mrpl23 (mitochondrial 54S ribosomal protein uL13m)
- mrpl24 (mitochondrial 54S ribosomal protein bL28m)
- mrpl25 (mitochondrial 54S ribosomal protein mL59)
- mrpl27 (mitochondrial ribosomal protein subunit L27)
- mrpl28 (mitochondrial 54S ribosomal protein mL40)
- mrpl3 (mitochondrial 54S ribosomal protein mL44)
- mrpl31 (mitochondrial 54S ribosomal protein mL60)
- mrpl32 (mitochondrial 54S ribosomal protein bL32m)
- mrpl33 (mitochondrial 54S ribosomal protein uL30m)
- mrpl35 (mitochondrial ribosomal protein subunit L35)
- mrpl37 (mitochondrial 54S ribosomal protein mL54)
- mrpl38 (mitochondrial 54S ribosomal protein uL14m Mrpl38)
- mrpl4 (mitochondrial 54S ribosomal protein uL29m)
- mrpl40 (mitochondrial 54S ribosomal protein uL24m)
- mrpl50 (protein Mrpl50)
- mrpl6 (mitochondrial 54S ribosomal protein uL6m)
- mrpl7 (mitochondrial 54S ribosomal protein uL5m)
- mrpl8 (mitochondrial 54S ribosomal protein bL17m)
- mrpl9 (mitochondrial 54S ribosomal protein uL3m)
- mrps12 (mitochondrial 37S ribosomal protein uS12m)
- mrps16 (mitochondrial ribosomal protein subunit S16)
- mrps17 (mitochondrial 37S ribosomal protein uS17m)
- mrps18 (mitochondrial 37S ribosomal protein uS11m Mrps18)
- mrps26 (protein Mrps26)
- mrps28 (mitochondrial 37S ribosomal protein uS15m)
- mrps8 (mitochondrial 37S ribosomal protein uS8m)
- mrps9 (mitochondrial 37S ribosomal protein uS9m Mrps9)
- mrx14 (mitochondrial 54S ribosomal protein bL34m)
- mse1 (glutamyl--tRNA (Glu) ligase Mse1)
- msf1 (phenylalanyl-tRNA synthetase)
- msk1 (lysine--tRNA (Lys) ligase)
- msm1 (methionine--tRNA (Met) ligase)
- mss116 (ATP-dependent RNA helicase Mss116)
- msw1 (tryptophan--tRNA (Trp) ligase Msw1)
- mtf1 (RNA polymerase-specificity factor Mtf1)
- mtg2 (GTPase Mtg2)
- mti2 (translation initiation factor IF-2Mt)
- mtx2 (metaxin 1)
- nam9 (mitochondrial 37S ribosomal protein uS4m)
- ndi1 (NADH dehydrogenase)
- oct1 (peptidase Oct1)
- oxa102 (translocase Oxa101)
- pgr1 (glutathione reductase Pgr1;glutathione-disulfide reductase Pgr1)
- pgs1 (CDP-diacylglycerol--glycerol-3-phosphate 3-phosphatidyltransferase)
- pir2 (C2H2-type zinc finger domain-containing protein)
- pog1 (DNA polymerase)
- pos5 (NADH kinase Pos5)
- rga4 (Rho-type GTPase-activating protein Rga4)
- rga6 (Rho-type GTPase-activating protein Rga6)
- rim1 (single-strand DNA-binding protein Rim1)
- rim2 (mitochondrial pyrimidine nucleotide transporter)
- rml2 (mitochondrial 54S ribosomal protein uL2m)
- rpo41 (RNA polymerase Rpo41)
- rrg8 (protein Rgg8)
- rsm10 (mitochondrial 37S ribosomal protein uS10m)
- rsm18 (mitochondrial 37S ribosomal protein bS18m)
- rsm19 (mitochondrial 37S ribosomal protein uS19m)
- rsm23 (mitochondrial 37S ribosomal protein mS29)
- rsm24 (mitochondrial 37S ribosomal protein mS35)
- rsm25 (mitochondrial 37S ribosomal protein mS23)
- rsm27 (mitochondrial 37S ribosomal protein mS33)
- rsm7 (mitochondrial 37S ribosomal protein uS7m)
- rtc6 (mitochondrial 54S ribosomal protein bL36m)
- sam50 (sorting and assembly machinery complex subunit Sam50)
- slm3 (tRNA (5-methylaminomethyl-2-thiouridylate)-methyltransferase)
- slm5 (asparagine--tRNA (Asn) ligase Slm5)
- SPOM_SPAC24C9.09 (threonine--tRNA (Thr) ligase)
- SPOM_SPAC30C2.03 (uncharacterized protein)
- SPOM_SPAC4G8.09 (leucine--tRNA (Leu) ligase)
- SPOM_SPAPB17E12.09 (uncharacterized protein)
- SPOM_SPAPB24D3.06C (uncharacterized protein)
- SPOM_SPBC15D4.11C (Mam33 family protein)
- SPOM_SPBC1861.05 (carbohydrate kinase)
- SPOM_SPBC24C6.03 (proline--tRNA (Pro) ligase)
- SPOM_SPBC3H7.04 (mitochondrial 37S ribosomal protein mS42)
- SPOM_SPCC576.06C (tyrosine--tRNA (Tyr) ligase)
- sws2 (mitochondrial 37S ribosomal protein uS13m)
- tam41 (putative protein Tam41)
- tho1 (THO complex subunit Tho1)
- til1 (tRNA(Ile)-lysidine synthetase family protein)
- tim10 (Tim9-Tim10 complex subunit Tim10)
- tim14 (TIM23 translocase complex subunit Tim14)
- tim50 (TIM23 translocase complex subunit Tim50)
- tim54 (TIM22 inner membrane protein import complex subunit Tim54)
- tim9 (Tim9-Tim10 complex subunit Tim9)
- tom20 (TOM complex subunit Tom20)
- tom22 (TOM complex subunit Tom22)
- trz2 (3'-tRNA-processing endonuclease Trz2)
- tuf1 (translation elongation factor EF-Tu Tuf1)
- ugo1 (transport protein Ugo1)
- ups1 (phosphatidic acid transfer protein Ups1)
- vrs2 (valine--tRNA (Val) ligase Vrs2/Vas2)
- yml6 (mitochondrial 54S ribosomal protein uL4m)
